# Cardiac defibrillator in situ

Organism: Homo sapiens
Source: Enrichr library PheWeb 2019
Set type: genes mapped to variants associated with a trait
Resource: http://pheweb.sph.umich.edu/

Genes (18):
ANKK1, TTC6, CTC-554D6.1, MBNL1, HLA-G, HLA-A, MICAL2, NFE2L3, RP11-210M15.2, THRB, APC, EYS, ID2, HLA-F, NPVF, SERPINB1, TSLIG3A, SP9
